Organism: Homo sapiens
Source: ChEA3 tissue library, colon
Content: genes co-expressed with the factor in samples of this tissue

Co-expressed genes (300):
HCLS1, LAPTM5, WIPF1, JAK3, ARHGDIB, CD53, MOB3A, STAT5B, RASAL3, PREX1, AKNA, ARHGAP30, IKZF1, RASSF5, INPP5D, GBP2, SASH3, ITGAL, CD48, THEMIS2, GPSM3, PRKCB, VSIR, FYB1, PARVG,
LCP1, EVI2B, LSP1, SLC15A3, PIK3R5, P2RY8, ACAP1, FMNL1, CYTH4, VAV1, ARHGAP25, ARHGAP9, PIK3IP1, PLCB2, WAS, CD40LG, DOCK2, MYO1G, MSL3, FES, SEMA4D, SLA, GIMAP7, BTK, ADGRE5,
IFI16, ARHGEF6, APBB1IP, GIMAP4, BTN3A1, PTPRC, RCSD1, IL2RB, HLA-E, ARHGEF1, EVL, NLRC5, NLRP1, ARHGAP45, HCK, TMC8, PTPN6, EVI2A, CD37, RAC2, DOK2, PTK2B, BTN3A3, RIN3, PIK3CD,
PPM1M, SIPA1, PLEKHO2, BIN2, CD6, KCNAB2, STK10, IRF1, GLIPR2, ARHGAP4, PSTPIP1, TAGAP, RASGRP2, GMFG, TNFRSF1B, YPEL3, IL10RA, SPI1, TRBC2, CORO1A, TFEB, ALOX5, TBC1D10C, CDC42SE1, MRTFA,
CSF2RB, FGR, ITGB7, ITGB2, ARRB2, MAP4K1, CELF2, ARAP1, CORO7, ETS1, LTB, LAT2, HLA-C, SRGN, SH2D3C, TRBC1, CD2, SEPTIN1, TRAF3IP3, DOCK8, LILRB2, PBXIP1, FAM78A, FCMR, LINGO3,
CXorf65, FGD3, IL16, LILRB1, ADAM8, RASSF2, TYMP, PARP10, DEF6, DENND3, ICAM3, GIMAP6, TYK2, RNF166, SLAMF6, LRRK2, DBNL, LYN, ITGAX, NCF1C, ATG16L2, HLA-A, SP110, NCF2, LCK,
IQSEC1, CYBB, NCF1B, HSH2D, HRH2, CSK, MAL, CARD11, APOL3, RIPOR2, PPP1R18, RHOG, TRAC, R3HDM4, LIMD2, GAB3, MYO1F, IPCEF1, RGS14, ABTB1, ADORA2A, P2RY13, CD300A, PTPRCAP, SP140,
RGS19, LILRB3, GIMAP1-GIMAP5, DENND4B, DOK3, CCM2, TLR8, ITGAM, CYBC1, S1PR4, NFAM1, ZNF467, JAML, OSCAR, LCP2, LY86, TRAT1, FERMT3, SELL, CLEC2B, LRCH4, NCKAP1L, TMEM71, DUSP22, NCF4,
TRBV7-9, CFP, TNFAIP2, CD3D, LRRC25, RP11-1094M14.8, RUNX3, CLEC4A, SMAP2, PTAFR, CERKL, TINF2, HLA-B, POU2F2, TMC6, CCR7, PILRA, IL18RAP, SELPLG, HVCN1, RAB24, ANKRD13D, GIMAP5, GNG2, CCDC88B,
C16orf54, UCP2, CPNE5, SIGLEC5, CBFA2T3, CD1D, SUN2, SAMHD1, LILRA1, NAGK, SIGLEC9, GBP5, SNX20, IL4R, GRK2, IFI30, C11orf21, SLAMF1, NLRC3, LST1, MGAT1, TAP1, CHST2, STX11, SAP25,
PLXNC1, NCF1, NBEAL2, FPR1, SEMA4A, FUT7, ADGRG3, SSH2, HK3, GLT1D1, TRAV21, LAT, FLOT2, FRAT1, FCGR3A, SPOCK2, SHFL, RASGRP4, CLEC2D, SEPTIN6, CD79B, ZNF671, RHOH, ARID5A, STAT2,
CASP4, PACS1, HLA-DOB, TRAV8-4, DAPP1, KLF2, P2RX1, TRAV8-1, CD28, NOD2, CYLD, PRKD2, BCL6, TRBV6-6, AGER, PHF21A, TRAV12-1, DPEP2, CCND3, FGD2, KLRB1, MNDA, CCR2, CARD8, CD3E

Transcription factor: STAT5A (signal transducer and activator of transcription 5A)
